Organism: Homo sapiens
Source: Human Reference Atlas ASCT+B tables
Organ: liver

Protein markers (5):
- CD1D (CD1d molecule)
- CXCR6 (C-X-C motif chemokine receptor 6)
- TRAJ18 (T cell receptor alpha joining 18)
- TRAJ24 (T cell receptor alpha joining 24)
- TRAV11 (T cell receptor alpha variable 11 (pseudogene))

Cell type: iNKT, liver
Located in: hepatic Lobule
